Organism: Homo sapiens
Source: Enrichr library DisGeNET
Set type: genes associated with a disease
Resource: https://www.disgenet.org

Genes (19):
- ADH1B (alcohol dehydrogenase 1B (class I), beta polypeptide)
- CCL2 (C-C motif chemokine ligand 2)
- GREM1 (gremlin 1, DAN family BMP antagonist)
- EGF (epidermal growth factor)
- PTRH2 (peptidyl-tRNA hydrolase 2)
- TXN (thioredoxin)
- DYNC2I1 (dynein 2 intermediate chain 1)
- TFF1 (trefoil factor 1)
- NPHP3 (nephrocystin 3)
- NGF (nerve growth factor)
- NLRP3 (NLR family pyrin domain containing 3)
- PLA2G2A (phospholipase A2 group IIA)
- DECR1 (2,4-dienoyl-CoA reductase 1)
- ARTN (artemin)
- TGFA (transforming growth factor alpha)
- ALDH2 (aldehyde dehydrogenase 2 family member)
- CYP2E1 (cytochrome P450 family 2 subfamily E member 1)
- MMP14 (matrix metallopeptidase 14)
- NTRK1 (neurotrophic receptor tyrosine kinase 1)

Set: Fibrosis of pancreas
